microRNA set: mir-3145
Species: Homo sapiens
Database: miEAA, miRBase Family precursor

microRNAs (1):
- hsa-mir-3145
